Organism: Arabidopsis thaliana
Source: Gene Ontology annotations
Aspect: biological process
Evidence codes: IEA electronic annotation; IMP mutant phenotype

Genes annotated directly (11):
- ABI2 (Protein phosphatase 2C family protein): acts upstream of or within, IMP PMID:16571665
- DEG7 (DegP protease 7): acts upstream of or within, IMP PMID:20089771
- FAD5 (fatty acid desaturase 5): acts upstream of or within, IMP PMID:12068126
- FAD6 (fatty acid desaturase 6): acts upstream of or within, IMP PMID:12068126
- FIB (fibrillin): acts upstream of or within, IMP PMID:16571665
- PDIL1-2 (PDI-like 1-2): acts upstream of or within, IMP PMID:24684167
- PSBO1 (PS II oxygen-evolving complex 1): acts upstream of or within, IMP PMID:17217465 | involved in, IEA
- PSBO2 (photosystem II subunit O-2): acts upstream of or within, IMP PMID:17217465 | involved in, IEA
- PSBY (photosystem II BY): acts upstream of or within, IMP PMID:27220875
- VAR1 (FtsH extracellular protease family): acts upstream of or within, IMP PMID:19767385
- VAR2 (FtsH extracellular protease family): acts upstream of or within, IMP PMID:11717304; IMP PMID:19767385

GO term: photoinhibition
The mechanism by which high light intensity inhibits photosynthesis through inactivation of the D1 protein of photosystem II.
Identifier: GO:0010205
Parent terms: is a response to high light intensity; is a negative regulation of photosynthesis, light reaction
Regulates: negatively regulates photosynthetic electron transport chain
